# Progeroid and marfanoid aspect-lipodystrophy syndrome

Organism: Homo sapiens
Source: Orphanet rare diseases and associated genes

A rare systemic disease characterized by a neonatal progeroid appearance (not associated with other manifestations of premature aging) associated with facial dysmorphism (e.g. macrocephaly or arrested hydrocephaly, proptosis, downslanting palpebral fissures, retrognathia), generalized, extreme, congenital lack of subcutaneous fat tissue (except in the breast and iliac region) and incomplete signs of Marfan syndrome (mainly severe myopia, joint hyperextensibility and arachnodactyly). Metabolic disturbances are not associated.

Associated genes (1):
- FBN1 (fibrillin 1): disease-causing germline mutation(s), PMID:21594992 PMID:21594993

Identifier: ORPHA:300382
Parent terms: is a Rare genetic systemic or rheumatologic disease; is a Rare systemic disease
